Organism: Homo sapiens
Source: Alliance of Genome Resources disease annotations
Evidence codes: IEA electronic annotation; IEP expression pattern

Associated genes (7):
- SLC25A31 (solute carrier family 25 member 31): implicated via orthology, IEA based on PET9 (Sce)
- SLC25A4 (solute carrier family 25 member 4): marker, IEP PMID:15551024 | implicated via orthology, IEA based on PET9 (Sce)
- LARGE1 (LARGE xylosyl- and glucuronyltransferase 1): implicated via orthology, IEA based on Large1 (Mmu)
- SLC25A5 (solute carrier family 25 member 5): implicated via orthology, IEA based on PET9 (Sce)
- FRG1 (FSHD region gene 1): implicated via orthology, IEA based on FRG1 (Dme), frg-1 (Cel)
- SLC25A6 (solute carrier family 25 member 6): implicated via orthology, IEA based on PET9 (Sce)
- FAT1 (FAT atypical cadherin 1): implicated via orthology, IEA based on Fat1 (Mmu)

Further genes annotated to more specific terms (3):
- DNMT3B (DNA methyltransferase 3 beta)
- LRIF1 (ligand dependent nuclear receptor interacting factor 1)
- SMCHD1 (structural maintenance of chromosomes flexible hinge domain containing 1)

Disease: facioscapulohumeral muscular dystrophy
An autosomal dominant degenerative muscle disease characterized by slowly progressive weakness of the muscles of the face, upper-arm, and shoulder girdle. The onset of symptoms usually occurs in the first or second decade of life. Affected individuals usually present with impairment of upper extremity elevation. This tends to be followed by facial weakness, primarily involving the orbicularis oris and orbicularis oculi muscles. (Neuromuscul Disord 1997;7(1):55-62; Adams et al., Principles of Neurology, 6th ed, p1420)
Identifier: DOID:11727
Synonyms: facioscapulohumeral atrophies; facioscapulohumeral atrophy; Facio-Scapulo-Humeral Dystrophy; facioscapulohumeral muscular dystrophies; Facioscapulohumeral Type Progressive Muscular Dystrophy; Facioscapuloperoneal Muscular Dystrophy
Parent terms: is a muscular dystrophy
Child terms with annotated genes: facioscapulohumeral muscular dystrophy 3 (1); facioscapulohumeral muscular dystrophy 4 (1); facioscapulohumeral muscular dystrophy 2 (1)
